Organism: Homo sapiens
Source: Harmonizome dataset HMDB Metabolites of Enzymes
Set type: metabolite
Association: protein-metabolite associations by manual literature curation
Measurement: association by literature curation

Genes (34):
- APOA1 (apolipoprotein A1)
- APOA4 (apolipoprotein A4)
- APOA5 (apolipoprotein A5)
- APOB (apolipoprotein B)
- APOC3 (apolipoprotein C3)
- APOE (apolipoprotein E)
- CD36 (CD36 molecule (CD36 blood group))
- CEL (carboxyl ester lipase)
- CES1 (carboxylesterase 1)
- CETP (cholesteryl ester transfer protein)
- CPT1A (carnitine palmitoyltransferase 1A)
- CPT1B (carnitine palmitoyltransferase 1B)
- CPT2 (carnitine palmitoyltransferase 2)
- DGAT1 (diacylglycerol O-acyltransferase 1)
- DGAT2 (diacylglycerol O-acyltransferase 2)
- LIPA (lipase A, lysosomal acid type)
- LIPC (lipase C, hepatic type)
- LIPE (lipase E, hormone sensitive type)
- LIPF (lipase F, gastric type)
- LIPG (lipase G, endothelial type)
- LPL (lipoprotein lipase)
- MGLL (monoglyceride lipase)
- MOGAT1 (monoacylglycerol O-acyltransferase 1)
- MOGAT2 (monoacylglycerol O-acyltransferase 2)
- MOGAT3 (monoacylglycerol O-acyltransferase 3)
- MTTP (microsomal triglyceride transfer protein)
- P4HB (prolyl 4-hydroxylase subunit beta)
- PLB1 (phospholipase B1)
- PNLIP (pancreatic lipase)
- PNLIPRP1 (pancreatic lipase related protein 1)
- PNLIPRP2 (pancreatic lipase related protein 2 (gene/pseudogene))
- PNPLA3 (patatin like domain 3, 1-acylglycerol-3-phosphate O-acyltransferase)
- PNPLA4 (patatin like domain 4, phospholipase and triacylglycerol lipase)
- SLC27A1 (solute carrier family 27 member 1)

Set: TG(18:2(9Z,12Z)/18:1(11Z)/18:3(9Z,12Z,15Z))
Link: http://www.hmdb.ca/metabolites/HMDB52539
